Gene set: spliceosomal snRNP assembly (GO:0000387)
Species: Drosophila melanogaster
Database: FlyEnrichr library GO Biological Process 2018
Set type: genes annotated to a Gene Ontology biological process

Genes (14):
CG17768, Prp8, SmD2, Gem2, CG7102, rig, CG12320, Gem3, SmD1, SmE, Smn, CG14641, Prp6, SmD3
